Organism: Homo sapiens
Source: GeneSigDB
Tissue: Breast
Study organism: Human
Platform: affy_U133A
Source paper: PMID 15475428, Table51

Genes (16):
AKT1, ANP32A, CDKN1A, CLCC1, CNOT8, DDB2, DNAJB2, EPN2, MTF1, NDUFV2, PAXBP1, PSAP, SNRPD1, SNW1, SREBF2, UBAP2

Signature: Breast_Modlich04_24genes
Table 5 Twenty-four genes with expression levels involved in discrimination between before-and-after EC or ET chemotherapy  ordered by VIP as defined by SIMCA-P software with Affymetrix data set
